# Skeletal muscle stem cell, Embryoid body

Organism: Homo sapiens
Source: CellMarker 2.0
Tissue: Embryoid body
Condition: normal

Marker genes (3):
- CD34 (CD34 molecule): experiment (PMID 33586340)
- NGFR (nerve growth factor receptor): experiment (PMID 33586340)
- PAX7 (paired box 7): experiment (PMID 33586340)

Cell Ontology: CL:0000355
Papers: Myogenesis modelled by human pluripotent stem cells: a multi-omic study of Duchenne myopathy early onset. Journal of cachexia, sarcopenia and muscle 2021 (PMID 33586340)
